GO term: SUMO ligase activity
Species: Nakaseomyces glabratus CBS 138
Database: Gene Ontology annotations
Description: Catalysis of the transfer of SUMO to a substrate protein via the reaction X-SUMO + S = X + S-SUMO, where X is either an E2 or E3 enzyme, the X-SUMO linkage is a thioester bond, and the S-SUMO linkage is an isopeptide bond between the C-terminal amino acid of SUMO and the epsilon-amino group of lysine residues in the substrate.
Identifier: GO:0061665
Parent terms: is a SUMO transferase activity; is a ubiquitin-like protein ligase activity
Child terms with annotated genes: SUMO-ubiquitin ligase activity (1)
Aspect: molecular function
Evidence codes: IEA electronic annotation

Genes annotated directly (1):
- CAGL0L04290g: enables, IEA

Further genes annotated to more specific terms (1):
CAGL0G03553g
